Relations of Homo sapiens IRF6 in curated interaction databases, through Pathway Commons

IRF6 interacts with ABCF1 (BioGRID) [PMID 35831314]; BNC2 (IntAct/BioGRID) [PMID 21903422]; GRSF1 (BioGRID) [PMID 35831314]; HNF4A (BIND) [PMID 14988562]; IRF5 (IntAct/BioGRID) [PMID 21903422]; IRF8 (IntAct/BioGRID) [PMID 21903422]; NUTM2F (IntAct) [PMID 35016035]; ONECUT1 (BIND) [PMID 14988562]; OSGEP (BioGRID) [PMID 35831314]; PRPS2 (BioGRID) [PMID 33961781]; RABGGTA (BioGRID) [PMID 35831314]; RABGGTB (BioGRID) [PMID 35831314]; RFX3 (IntAct/BioGRID) [PMID 20211142]; SGF29 (BioGRID) [PMID 33961781]; TLX2 (IntAct/BioGRID) [PMID 20211142]; VPS26A (BioGRID) [PMID 35831314]; ZBTB3 (IntAct/BioGRID) [PMID 20211142]; ZFP36L2 (BioGRID) [PMID 29449217].